Organism: Macaca mulatta
Source: Gene Ontology annotations
Aspect: molecular function
Evidence codes: IBA biological aspect of ancestor; IEA electronic annotation

Genes annotated directly (1):
- KCNN4: enables, IBA; IEA

GO term: intermediate conductance calcium-activated potassium channel activity
Enables the transmembrane transfer of potassium by a channel with a unit conductance of 20 to 85 picoSiemens that opens in response to stimulus by internal calcium ions. Intermediate conductance calcium-activated potassium channels are more sensitive to calcium than are large conductance calcium-activated potassium channels. Transport by a channel involves catalysis of facilitated diffusion of a solute (by an energy-independent process) involving passage through a transmembrane aqueous pore or channel, without evidence for a carrier-mediated mechanism.
Identifier: GO:0022894
Synonyms: IK calcium-activated potassium channel activity; IK KCa channels; intermediate conductance KCa channels
Parent terms: is a calcium-activated potassium channel activity
